Organism: Drosophila melanogaster
Source: Alliance of Genome Resources curated wild-type expression

Genes expressed here (1):
- neur (neuralized): (third instar larval stage, in situ reporter) PMID:8674417

Structure: campaniform sensillum L3-2 of wing vein L3
Medial of the three dorsal campaniform sensilla of wing vein L3. It is a large circular sensillum, with a high profile and a distinct discontinuity between the dome and socket.
Identifier: FBbt:00004088
Synonyms: d.L.III 2; L3-2; middle sensillum; sensillum campaniformium L3-2 of wing vein L3
Parent terms: is a wing campaniform sensillum; part of wing vein L3
